# histone H2B conserved C-terminal lysine deubiquitinase activity

Organism: Candida albicans SC5314
Source: Gene Ontology annotations
Aspect: molecular function
Evidence codes: IMP mutant phenotype

A histone deubiquitinase that cleaves ubiquitin from the conserved C-terminal lysine residue of a histone H2B protein to which it is conjugated. The conserved lysine residue is K119 in fission yeast, K123 in budding yeast, and K120 in mammals.

Genes annotated directly (1):
- UBP8: enables, IMP PMID:33010070

Identifier: GO:0140935
Parent terms: is a histone H2B deubiquitinase activity
